Set: TCF3-19796622 (part 1 of 2)
Species: Mus musculus
Database: Enrichr library ESCAPE
Study: PMID:19796622
Set type: gene sets from embryonic stem cell studies: binding targets, perturbation responses, interactions and screen hits
Resource: http://www.maayanlab.net/ESCAPE/

Up-regulated or higher (3113):
Tgfa, Wnt11, Zswim4, Gata6, Pard6b, Nap1l5, Ralgds, Apbb1ip, 4930481B07Rik, Spon2, Frey1, Cbarp, Prickle1, Srrm4os, BC006779, 1700037C18Rik, Cux2, Arhgef6, Atp6ap1, Cnn1, Slc4a8, Oaf, Cpt1b, Tmem53, Chrdl2,
Lcor, Cadm4, Srxn1, Lox, Syvn1, Tlcd2, Hmx1, Sema4c, Jazf1, Nckap5l, Arf2, Triobp, A730054J21Rik, Ddr1, Or2y7, Mesd, Dysf, Prdm6, Ackr3, Stard8, Cnih3, Atp11a, Krt19, Slc22a4, Fxyd7,
Magea9, Prdm16, Pmvk, Syt1, Cacnb3, Cd109, D630036G22Rik, Lrp10, Mycbp2, Crym, Tmtc2, Mbnl2, Pxdn, Cpt1c, Pou3f1, Tgfb2, P4ha2, Irf5, Pcdhb21, Rnf144b, Abca5, Rapgef2, Sprr2a1, Fbxo44, Prkd2,
Bach2, Fhip1a, Sun2, Entpd7, Frmd6, Btg1c, Dnm2, Shisa5, Sirpa, Cobll1, Klhl42, Lemd2, Htra3, Malat1, Med12, Bmyc, Fam89a, Fmnl3, Htra4, Jak1, Ube4b, Gm6314, Tctn1, Ptk2, Eva1b,
Pcbp4, Tpm2, Pld1, Smtn, Chst11, Cracr2b, Galnt14, Dnaja4, Tcim, Pcdhgb4, Cx3cl1, Stk33, Smad5, Crip2, Tspan3, Nim1k, Capn6, Tulp4, Trp53inp2, Asb8, Pknox2, Frmpd1, Daam2, Gm8364, D930007N19Rik,
Hoxc9, Adam8, Serpine1, Xiap, Ptprm, Dcaf5, Mmp23, H2-Q6, Dzip1l, Sack1g, Bend7, Kcnc4, Crem, B930001P03Rik, Zfp703, Glis3, Rnf24, 2310030G06Rik, Vopp1, Stard13, Fam151b, Gnb2, Ptprs, Cited2, Tmem132a,
Edn1, Fbxo25, Obsl1, Afap1l2, Tafa3, Enho, Slc38a4, Cyp24a1, Fbxl8, Ccng2, Ngef, Cd81, B4galt2, GM1338, Foxc1, Gnas, 4930423K06Rik, Oog2, Eya4, Dll4, Stac3, Defb10, Abhd4, Tnfrsf13c, Tex26,
Pdcd6ip, Slc5a7, Tram1l1, Klk1b4, Meis3, Bmi1, Itgb6, Scn1b, Rnf103, Sparcl1, Pmp22, Kif5c, Sox8, Ddi2, Snn, D430041D05Rik, Lman1l, Id2, Zdhhc2, 2210039B01Rik, AI606181, Lhx5, Dusp5, Il15ra, Trib1,
Hhipl1, Patj, Zbtb47, Zar1, Six2, Cstad, Ptger3, Zbtb18, Gm5118, Pdhx, 2900022M12Rik, Fat1, Itga2b, Kcnc2, Erbb3, Klhl3, Arid3a, Lrp12, Prox1, S100a6, Bmp7, Ptprn, Rapgef3, Khnyn, Pcdh20,
Npr2, Gfpt1, Tppp3, Tmem51os1, Myo1e, Myo1c, Masp1, Creb3l3, Lamp1, Sdc4, St8sia4, Gbp6, Smo, Usp25, Slc12a7, Nol4, Wnt10a, Tgm2, Fam20b, Sh3rf2, 4930579K19Rik, Styxl1, Spib, Prkd1, Pkd1, Bace2, Cimip3,
ENSMUSG00000068790, Tlcd5, Traf5, Erdr1x, Tifa, Cnbd2, Flna, Sowahb, Mfsd6, Clcn4, Inka2, Aldh1a3, Sh3bgrl2, Cfap96, Gipc2, Cand2, Tbc1d9b, Exoc3l4, Slc39a6, C130081A10Rik, Popdc1, B4galt1, Cadm1, Mgat4b, 2200002D01Rik,
Bmf, 4833418N02Rik, 4930524J08Rik, C030018P15Rik, Kcnj4, Mgat1, Castor2, Adgrb3, B930095G15Rik, Adra2a, Col8a1, Inafm1, Keap1, Adgrg6, Tcpm1, Tmem127, Sfmbt2, Zfp536, Gsto1, Cacna2d3, Zbtb42, Tmem63b, Gpat3, Tmem179, Ca15,
Megf10, Slc25a4, Trim16, Ago4, Rhob, Lrp3, Slc6a4, Bace1, Camk2n1, Msn, Ncs1, Rtn4rl1, Tceal5, Lzts2, Mdm2, Foxf2, Acot11, Spsb4, Plekhm2, Synpo2l, Gm1604a, Grin3a, Hdac7, Scel, Sbno2,
Dlx1, Ogfr, Bahd1, Asb13, Slc12a4, Snx25, Gmfg, Cox7a1, Cryab, Cdc42bpg, Ppbp, Tcirg1, Pygb, Bmpr2, Hoxb8, Gpr20, Plcd3, Ndrg1, Myo18a, Svop, Gng8, Idua, Hp1bp3, Gxylt2, Afp,
Cd248, Tle3, Pold4, Fas, Msrb3, Tuft1, Lsr, Anxa6, Rap2b, Fkbp10, Shtn1, Icam2, Or52e2, Zmat1, Prag1, Slc35e4, Fam171a1, Alpk1, Spmip9, Myl9, BC017647, Hspa2, Gramd4, Snap91, Furin,
Abcg5, Pitx2, Dbi, Trpm6, Stxbp1, Pclo, Mpc2, Apobec2, GM1592, 1700052K11Rik, Fbxo4, S100a11, Suox, Plekhg3, Atp1b1, Cgref1, Mknk2, Slc22a23, Tmem119, Pcbd1, 2210408F21Rik, Cacna1c, Dubr, Shisal1, Rtl5,
Suv39h1, Rbm22, Dlx1as, S100a3, Grem2, Arpc5, Zfp503, Rabac1, Sltm, Vsx2, BC046404, Rab11fip5, Ccm2, Arl4aos, Col24a1, Mgat3, Arfgef1, Pgbd5, Tent5b, Gata5, Kctd7, Foxa2, Thbs1, Abhd14b, Peds1,
Calcrl, Lrrc4, Tmem150a, Atxn7, Shb, 4930519G04Rik, Igh-VX24, Bmp6, Mpp4, Grid2ip, Hic1, Grip1, Lrfn2, Mmd, Map4k4, Vsir, Amotl1, Sgcb, Ncam1, Rcan2, Serping1, Cdh11, Acadl, Hook3, Pde4a,
Gpr153, Adrb1, Jcad, Sos2, Col5a3, Nmrk2, Ebpl, Acp4, Herpud1, Rnf182, Wdr91, Zfp711, Tmx1, Grk3, Kcnq4, Gabarapl1, E230012P03, Bcar1, Mpdz, Prob1, Ctdspl, Srp14, Arhgap24, Hs6st1, Atf3,
Stom, Rem2, Kcnh3, Adcy6, Dpysl2, Drp2, Ppp1r15a, Lyn, Gm4983, Synm, Hyal1, Susd4, Tead3, GM1387, Pla2r1, Sccpdh, Vamp5, Adss1, Tubg2, Tnnt3, Art5, Tapbp, C1qtnf6, 4933440M02Rik, 6430548M08Rik, C1ql2,
Serpinb9, Glis1, Rgs8, Foxl2, Hmx3, Wnt3, Plxna2, Hip1r, Kazn, Emx1, Tnfrsf10b, Pak1ip1, 1700003E16Rik, Tmem198, Tcf7l2, Selenom, Zbtb39, Creg2, Kcnq1, Sox6, Psme2, Ece1, Proser2, Tiam2, 2310014F06Rik,
Copz2, Hdac6, Frk, 4833447P13Rik, Tinagl1, Tnnt2, Kcnmb1, Rap1gap2, Podxl2, Cmtm5, Ptges3l, Kif1c, Fgfr4, Hacd4, Sec24b, Nog, Abcb6, Rnd2, Slc39a12, Ttc17, Proz, Pygl, Lta, Cdk5r1, Ssc5d,
Samd5, Znrf4, Pcdhb22, Thbd, Marcks, Jph2, Myocd, Slamf9, Cast, Dkk3, Cnrip1, Ap3m2, Lrrc24, Limk2, Ctdsp1, Gnao1, Esd, 2610035D17Rik, Ipo9, Calm5, Arhgap17, Ube2o, Letm2, Dlx3, Afap1,
B130020M22RIK, Gm9975, Slc18a1, Synj1, Lpar2, Inhba, Mmp14, Rnf19b, Abracl, Lhfpl1, NAT6, Abhd16a, Ston1, Tmem132e, Kif1b, Nme2, Flvcr2, Zic1, Pmepa1, Neat1, Itgav, Atf7, Prph, LOC675539, Adamts10,
Fam131c, Maged1, Chi3l1, Amy1, Cracd, 8430408J09Rik, Tet3, Msh5, Arhgap27, Spata31d1e, Neurl1b, B3gnt8, Gja3, Sag, Prkab1, Bcl7c, Id4, Ifi27, Misp, Sgce, Pcdhgb2, Gpx3, 5730410E15RIK, Rab36, Stra8,
Hmga2, Ppp1r36, Tagln, Pbx1, Bcl2l11, Filip1l, Pde10a, Fbxo10, Emilin1, Nrxn2, Lhx9, Kdm6b, Serinc1, BC068157, Psen2, Ttc39a, Dok7, Erc2, Idh2, Rep15, Tnfaip2, Nuak1, Frmd8, Dctn2, Fgfbp3,
4933431E20Rik, Ift43, Parva, 2210008F06Rik, Kctd12, Cda, Slc23a3, Fam131a, Col4a6, Greb1, Kcp, Unc13d, Ccdc149, Ppp3cc, Nppa, Rell1, Usp27x, Vil1, Ube2ql1, Lats2, Gpr21, Snx4, Prrx2, EG665871, C130075A20Rik,
Hyal3, Glrb, Hs3st3a1, Ift122, Crtac1, Mxd1, Twist2, Psd3, Serpinh1, St8sia2, 4933409K07Rik, Cbx8, 2610028E06Rik, A830052D11Rik, Lama4, Shd, Galnt17, Acta1, B2m, Hipk2, Nes, Asb10, Tob1, LOC674794, Hyi,
Tm6sf1, Plod1, Cxcl11, Hoxa7, Magt1, Dynll2, Bin1, Zcchc18, Zfp469, Fgf22, Aph1a, Tmem134, Bcl9l, Creb5, Nfic, Cacna1h, Dnase1l1, Atosb, Cep83os, Gm4840, Ttbk2, Scnn1a, Chst2, Thap7, Bmper,
Lgi2, Bnip2, Cstb, Rnd1, Cldn10, BC050254, Shox2, 9330160F10Rik, Pantr1, 9630025H16Rik, Smad3, Ppp1r13b, Nat14, Fzd2, Abhd8, Acta2, Phlda1, Arhgef5, Hsd11b2, Tmprss2, Cacna1g, LOC432961, Amigo3, Unc79, Ropn1l,
Fkbp14, Col23a1, Scarb1, Vegfa, Arhgap1, Hcfc2, Gna11, Mapkapk2, Mx2, Olfm1, Zyx, Dusp8, 4833432E10Rik, Gabarap, Prnp, Asah2, Maml3, Lgals1, Smg6, Lmo7, Dsc2, Bmal2, Tmem243, Fgfrl1, Obscn,
Tspan2, Nudt18, Inpp5a, Ptgs2, Mcoln3, Cldn11, Dlx4os, Erc1, Runx3, Ripor1, Sfxn5, Prox2, Trim54, Id1, Mkrn2os, Hey1, Hs3st1, Hoxb4, Glt28d2, 5830433I10Rik, Mpzl1, Gadd45b, Ubtd1, Rhoc, Kif13a,
Heg1, Dctn1, Sirt2, Sgms2, Cdc42ep2, Dennd2a, Cald1, Tmlhe, Lhx2, Palm, Wipi1, Btrc, Zfp768, Tbrg1, Gprc5c, Sgsh, Setd7, Fgd3, Vav3, Mafk, Hand1, Plekhh3, E130006D01Rik, Magi3, Kmt2e,
2200002J24Rik, Scn2a, Prtg, Mgp, Pi16, BC030343, Nqo1, Irak2, Fzd1, Pgpep1, Trim72, Abhd15, Slc30a4, Rgcc, Ppp1r16b, Arsj, Meis1, Cdk15, Slc26a1, St6galnac2, Capns1, Slc35e3, Vasn, Tmem123, Npas4,
Ncmap, Smurf1, Lag3, Gnrh1, 9430047G12Rik, Nek6, Iffo1, Dmkn, Lgi3, Csnk2a2, 2210416O15Rik, Rnf166, Gjc3, B9d2, Nlgn2, Fads6, Arpin, Hspb8, Izumo4, Dclk1, Pip4k2c, Slc10a4, Naglu, Nmb, Dlg5,
Zfp672, 1700009N14Rik, Ccdc88b, D130076A03Rik, Pla2g4a, Qrfpr, Vcl, Whrn, Klhl29, Zmynd10, Eif4h, Slc4a2, Abhd3, Adcy5, Pth1r, Plec, Fbxl12, St3gal5, Cmip, Ephb2, Rab3il1, Ptprt, 9530039L23Rik, Btn1a1, Pcdhgc5,
Ifih1, Oat, Cdkl1, Slc25a2, Kcnk6, Oprl1, AI413194, Map1lc3a, Mnx1, E2f6, Atp1a2, Hc, Hoxc6, Map7d1, Lif, 1810010H24Rik, Erbin, Mycbpap, Tmem129, Pdzrn3, Cblb, Nck2, Kif1a, Prdm8, Tmem45b,
Cdhr5, Nedd9, Hoxa5, Csnk1e, Sptlc2, Ppp2r5b, Klhl40, Tns4, Cdkn1a, Pcyox1, Nfix, Lrrc20, Syt11, Nod2, P3h3, Relt, Fbxw8, Bsdc1, Paqr4, 9530034E10Rik, Hsd11b1, Cln6, Csk, Disp3, Arvcf,
Gpr173, Cfap45, Sort1, Cnn2, Trafd1, Cacfd1, Fstl1, Setbp1, Espn, Isl2, Zmiz1, Anks6, Sema6b, Oplah, A2m, Hmgn3, Tacc2, Pdrg1, Lrrc4b, Ablim2, Prkar1a, Pappa, Mrln, BC034090, Sema7a,
Prss8, Cap1, Cimap1b, LOC665635, Tgfbi, Gm14137, Adcy7, Tmx4, Tmcc1, Pcdh18, C3ar1, Vps37b, Zwint, Dok5, Mcoln2, 3100002H09Rik, Endod1, Ssh1, Prkab2, Rflna, Cplx2, Mef2c, Trp53i13, Lmcd1, Ndst2, Tmem59,
Ssh3, Gpr137b, Gucy1a1, Slc16a7, Lmod3, Palld, Elk3, Hspa4l, Rsph3a, Anxa3, Atp2a2, Zkscan3, Inafm2, Cxcl10, Afmid, Pnma8b, Tead4, Plxnb2, Gm5785, Lpar3, Fst, Rcbtb2, Armc7, Spag4, Ms4a4d,
Rbms1, Sel1l3, Mapre3, Or6p1, Morrbid, Zbtb7b, Trim68, Sh3pxd2b, Rasd1, Nexn, Vwce, Irgm2, Susd6, Gas7, Cd44, Hcfc1r1, Slc44a3, Camk2d, Csprs, C2cd4c, Cpeb1, Atg16l2, Adamts4, Kynu, Ctsl,
Nebl, Tjap1, Tbc1d2, Prkag1, Nlrx1, Cmtm8, Pkd2l2, Gabrd, Syt13, Pik3r3, Parm1, Edem1, Ppp1r3d, Hesx1, Ap1s1, Slc2a10, Msx1, Rnf14, Sh3bp1, Drd4, BC031353, Dhrs3, Kcnh2, Zfp516, Tsc1,
Ablim1, Kcne5, Nox4, Cspg4, Itgb1bp2, Amot, Kank1, Dctn4, Amotl2, Nol4l, Hrct1, Ficd, Slc51a, Trim14, Cygb, Elovl1, Ppm1l, Saa2, Mfsd12, Gas2l1, Cib2, Tril, Mtpn, 4833414E09Rik, Tmem158,
Rela, Pde5a, Ssbp2, Btg1, Gata3, Srgap2, Sh3d19, E130201H02Rik, Rxra, Dbndd1, Agpat1, Ptx3, Dennd3, Fbxl7, Muc16, Myom2, Serinc3, Chst12, Dlg4, Marcksl1, Ctsd, Tmub1, Farp2, Mir503hg, Rps27a,
Bex3, Elp4, Abcb9, Boc, Lfng, Sptb, Onecut2, Mroh3, Ncor2, Il17rb, 5033406O09Rik, Slc60a2-ps1, C230066G23Rik, Poln, Lpp, Sertad4, Ankrd42, Galnt16, Tfr2, Zswim8, Baalc, C1galt1, Stk32c, A830005F24Rik, Kcnip3,
Sh3bgr, Ncoa6, Vwa5b2, Spsb2, Col16a1, Acadvl, Crebzf, Ier5l, Ankrd2, Dusp16, Mthfsd, Lsp1, Sh3glb1, Irf2bp2, P4ha3, Marveld2, Abcd1, Gprc5a, Psrs2, Synpo, D030041H20RIK, Hsbp1, Cebpb, Slc39a3, Esx1,
Pakap, Fam13a, Neurog2, Spock3, Helz, Procr, Fam89b, Rgs5, Crim1, Dyrk1b, Hyal2, Klf6, Map3k11, Vtcn1, Rnf122, Slc9a1, Klhdc7a, Aox1, Neo1, Or8g26, Phf19, Il20ra, Arsa, Zfp467, Flnc,
Gnb4, Cntn1, Ptpdc1, Fgfr1, Syngr2, Lrch3, Mrgpra4, Sgpp2, Sox3, Unc5b, Rgs3, Rnf207, Axl, She, 2810029C07Rik, Cpeb4, Tmem9b, Dbndd2, Eno2, Tnnt1, Dennd5a, Atp2a1, Arhgap33, Zfpm1, Osbpl3,
Lcp1, Rflnb, Reno1, Rai1, Mospd1, Nutf2, Card10, Cd99l2, Nxpe4, Kcnn1, Ttc9, Rnasel, Hsdl1, Pbxip1, Sct, Itga3, Tmed3, Dlx6os1, Tnnc1, Htra1, Klhl5, Rgp1, Lrrn1, Npdc1, Ppp1r12b,
Arhgap18, Tspo, Eno3, Foxd1, Npas1, C130040N14Rik, Shank2, Comp, Ehbp1l1, Dkkl1, Micall1, Abat, Osgin1, Tmem51, Gng13, Hmga2-ps1, Rhog, Tspan9, Dmrt3, Supt5, Ust, Ak5, Wnt7b, Flnb, Tns1,
Rassf8, Limd2, Ms4a4b, Tmcc3, Prnd, Esrrg, Lypd1, Retreg1, Morc4, Ifnar2, Rarb, Nr4a2, Ildr2, Snx30, Tnik, AA619741, Preb, 5830407P18Rik, Gdap1, Gsap, Pla2g12b, Nav1, Mbnl3, Tax1bp3, 5930403L14Rik,
Col13a1, Pttg1ip2, Bhlhe40, Coxfa4l2, Slc5a4a, D17Ertd165e, Gpsm3, Ankrd52, Pparg, Lce1i, Fbxl2, Slc30a3, Hbegf, Pja2, Dmgdh, Gm5190, Fbxl16, Vmn1r239-ps, Rbm38, Gpm6a, Fhdc1, Serinc2, Phldb2, Aadat, Slc15a2,
Errfi1, S1pr2, Gchfr, Nipal4, Rtn2, Ifi30, Igkv4-92, Nucb1, Pfkfb4, C130089K02Rik, Ano1, Qki, Ntng1, Saraf, Lmo1, Zfp318, Samd4, Mocos, Acsm3, Camsap1, Reep1, Ehbp1, Tcn2, Tpbg, Pdgfrb,
Prmt2, Amfr, Ddit3, AU021092, Kdm4d, Lrrfip1, Tmem63a, Adm, Tspan2os, Zbtb5, Serpinb1a, Gsn, Scx, Rnf11, Tmem217, Prkcd, Mcub, 5730414N17Rik, Hmcn1, Kdelr3, Cpm, 4930523C07Rik, Ccng1, Plpp5, Cerk,
Mylip, Macroh2a2, Bcor, Sox10, Baiap3, Or6d12, Mbd6, Dusp1, Cpt1a, Fbxo27, Prdm11, B3gnt4, Clec2l, Erbb2, Prkaca, Tbc1d8, Vps53, Igfbp5, Cyp1b1, Arfgap3, Inpp4a, Abca3, Ago2, D130007H15RIK, Aebp2,
Ankrd1, Myl12a, Ptpn12, Esrra, 1110065P20Rik, Vax1, Xpnpep2, Wwtr1, Apon, Tmprss4, Adora1, Atxn1, Nrarp, Tsc22d1, Sik1, Cops3, Bcan, Mtarc1, Cpped1, Gprin2, Zfp641, Hbb-b1, Macroh2a3, Rasgef1b, Nr2f1,
Mef2d, Cmya5, Megf8, Fabp4, Zc3hav1, Surf4, Adra2b, Adam32, Disp2, Fhl2, Src, Hoxa4, Timp2, Maff, Olfml2b, Entpd3, Fes, S100g, Zbtb10, Cul7, Nrip1, Rock2, Myo1h, Pbx2, Tgfbr3,
Stk40, Cbfa2t3, Kdr, Hpcal1, Elfn1, Dynlt3, Tor4a, Catsperb, Reck, Gipc1, Akap5, Wnt2b, Daam1, Haghl, Rcsd1, Olig1, Cyba, Aifm2, Nfkb2, Tsen34, Ulbp1, Wnt4, Rab9b, Lclat1, Bag3,
Itpr3, C2cd4d, Zfp248, Antxr1, Tradd, Ptpn21, Rap1gapos, Gclc, Ch25h, Ethe1, Fyn, Vax2, Slit2, D430019H16Rik, Phactr1, Man1a, 1700109G15Rik, Agbl3, Pfkfb3, Sqstm1, Reep3, Ext2, Acbd3, Vamp8, Egr2,
Irs2, Srr, Zbtb46, Fap, 4833412C05Rik, Gstm1, 5033430I15Rik, Elf2, Farp1, Igf1, Slc67a1, Cldn23, C1ql4, Nova2, Ndrg4, A930007I19Rik, Eps15, Slc16a4, Arhgef17, Lrrn4cl, Or10ak11, Scube1, Fam107b, Kirrel1, Ptpra,
Ephb1, C2cd2l, Prkce, Rhou, S100a4, Calm3, Podn, C230013L11Rik, Slc5a3, Card19, Mtmr4, Tmem25, Mllt11, Or13g1, Dusp18, Pink1, 5830448L01Rik, Top2b, Gxylt1, Gprin1, Igf2os, Epha7, Galnt2, Ackr5, Or4c10b,
Sema3e, Slc39a11, Lancl3, Gstm7, AU040320, Sertad2, Armcx3, B930049P21Rik, Dkk1, Dock8, Slc27a3, 1700088E04Rik, S100a5, Rhox9, Wdr72, Ano5, Txndc2, Igkv4-72, Pkdcc, Pdia5, Casc3, Mex3b, Letmd1, Bag2, Elf5,
Brd8dc, Eps8l2, 4931406H21Rik, Tspan18, Tppp, Slc2a6, S100b, Mst1r, Nos1ap, Nptn, Cntfr, Hebp2, Brwd1, Ccl7, Ypel5, Speg, C230075M21RIK, Mgrn1, Peg12, Zxdb, Cd63, Crat, Abcg4, Tgfb1, Pcdh7,
Samd14, Gja4, Gm8894, Wfdc17, Hoxc13, Sema3f, Dmpk, Dcn, Abcc8, Fam24b, Slc7a10, Fads1, Rasl11b, Wdr81, Mfhas1, Chdh, Ier5, Gch1, Fbxl21, Ets1, Mfge8, Txnrd1, Scap, Cldn15, Pde4dip,
Mbd2, Phf1, Eif4g3, Shc2, Leng1, Tle2, Ppp1r3b, Zfp784, Ttc12, Pax3, Elovl7, Nfil3, Col6a3, Cfl2, Ubash3b, 1700016P03Rik, 9330112F22Rik, Arhgef40, Spsb1, Cmbl, Stx2, Wnt2, Sfxn3, A530010L16Rik, Kif26b,
Tnc, Kdelr1, Col1a2, Armh1, Arhgap29, Socs5, Nbl1, Epb41l1, Foxj1, Itgb3, Scg5, Tln1, Arap3, H2-Q10, Wls, Tmem178, Ltbr, Sorcs2, Far2, Pacsin1, C1ra, Lrrc73, Zfp319, Usp2, Ube2j1, Id3,
Gm10643, Hoxc12, Tfap2c, RP23-433P19.11, Dnm1, Gdf11, Ccdc80, Pea15a, Il10rb, Morn5, Dhh, Cd24a, Ctbp1, 4933406F09Rik, BC039632, Cpne6, Gli3, St3gal1, Fnbp1, Fos, Spaca6, Smpd1, Kcnj10, Dlx2, Mical2,
Pcdhac2, S100a1, Hoxc8, Ndfip1, H2-K2, Dnmt1, Dcbld2, Wnk2, Junb, Hspa5, Ank1, Akr1a1, Ap1m1, Pygo2, Plet1, Kcng3, Gpr162, Spink2, Cables1, Rasa3, Sox4, Arhgef25, Ppp1r14a, Cdc50a, Tbx4,
E230006M18Rik, Fam114a1, LOC552880, Aqp5, Efna5, Ptgir, Pheta1, Txnip, Tgfbr2, Rcan1, Sema3b, Anxa4, Stat5b, Ablim3, Rsph10b, Tpm3, Rsph9, Reep2, P4hb, Il17rc, Cd274, Zfhx3, Zeb2, Ncapd2, Megf9,
Mapk12, Mroh1, Bmp1, Crlf2, Gm10128, Tnfaip3, Acp3, Snrk, Zbtb4, Dleu2, Slc26a10, Pyroxd2, Hk1, Fads3, Vezf1, Hspa12a, Smim14, Sh2d3c, 1700038P13Rik, Cdh20, Slc25a53, Plekha6, Sertm1, Mybpc3, Naaa,
Zfp523, Slc36a4, A630044M17Rik, Sin3b, Gns, Lrp1, Osbpl5, Dnah1, Nptx1, Tom1l2, Nts, Ttyh3, 4930426I24Rik, Gm15850, Ccdc6, Il2rb, Hrc, Stmn4, Cav2, Gng12, Hivep1, Gdpd2, Ikzf2, Cdkn2a, Serp2,
Ttll8, Runx1, AW555464, Taok2, Eif4e3, Galns, Bbx, Ptpn13, Rnpepl1, Pcdh1, Nkx2-5, Nkx2-3, Coro2a, Mfap2, Rhoq, St3gal3, Rnf215, Notch4, Ppnr, Tacstd2, Hgsnat, Plekha2, Zfyve28, Tceal9, Sptan1,
Nrk, Crip1, Nppb, Hacd1, Uggt2, Col9a3, Nid1, Paqr5, Ascl2, Slc68a2, Mpped1, Ggta1, Prl2c3, Il18, Sidt2, Itgb8, Ctla2a, Peg10, Phykpl, Creb3l4, Sh3bgrl, Rbp4, Grin2c, Fabp7, Rdh10,
Eva1c, Flt1, Tap2, Efcab5, Plk2, Prg4, Map3k8, Ccdc69, Or1n2, Kcnt1, Abcd2, Ppp1r18, Tox3, Phldb1, Dsg1a, Cmtm3, Pts, Angpt1, Cxcl1, Kcnmb4os2, Ifngr1, Mir100hg, Wdr26, Kctd17, Kcnc1,
Ceacam10, Il3ra, Itpr2, Atp13a2, Brdt, Sipa1l1, Myd88, Batf3, Mlycd, Jund, Spaca9, Tead2, Irx4, Stbd1, Gys1, 2610008E11Rik, Kctd9, Il34, Srgap1, 2900005J15Rik, Hip1, Mapk10, Pitx1, Cdkl3, Cep170,
Chst15, Pcdha6, Psca, Ccdc68, Aldh1a7, Itm2c, Bri3, Sobp, B4galnt1, Wfdc1, 2410018L13Rik, Ldlrap1, Hivep3, Scara3, Grn, Sgcg, 6230426I18Rik, Tmem62, Fcmr, Abtb2, Cacna2d2, Ephx3, Cebpa, Dock10, Hspa1b, Diaph2,
Ctsh, Slc24a3, Phf13, Jun, Matn4, Map3k5, Tex16, Slc45a2, Aatk, Tnfrsf12a, Nr5a1, Tmed4, Kansl3, Agbl2, Otud7b, Slc25a29, Eef1a2, Prss12, Lims2, Zfp36, Pacsin2, Plxnd1, Il1rap, Adgrg1, Ptchd1,
Col4a5, Lcn2, Zfand3, 9530019H20Rik, Dnajb3, Arhgef12, Rab37, A430108G06Rik, Mecp2, Glipr2, Nsd3, Taok3, Rhbdf2, Cdk14, Lrp8, Dusp23, Tmod4, Susd3, 4930504C09Rik, Cbx4, Pik3c2a, 2310065F04Rik, 4932431L22Rik, Mmp15, Pnrc1,
Jdp2, Mef2a, Nsg1, Tbkbp1, Prtn3, Dapk2, Celf3, Stambp, Trim47, Ano8, Ndel1, Ecel1, Nf1, Pdgfb, Dync1i1, Smoc2, Cyth1, Adam11, Ccnjl, Or1x2, Per3, Megf6, A730018C14Rik, Tnni2, Crtc1,
Mindy2, Crygc, Igsf3, Tnip1, Slc26a11, Apbb2, Ephb3, Ido1, Synpr, Nxpe3, Tspan12, Ets2, Antxr2, Bcl11b, Foxj2, Camk2n2, Anxa5, 4933428G20Rik, Pxdc1, Mustn1, Hsd17b3, Hey2, Sdc3, Adamts2, Btg2,
Nfat5, Ttll7, Wdr1, Nfxl1, Plpp6, Lhx1, Katnal2, Aif1l, Adgrv1, D7Zem2, Clasrp, Rpe65, Ilk, Lsmem1, Lrrc3, Dnajb4, Rin1, Ctdsp2, P2rx4, Adamts7, Pwwp3b, Bnc1, Cimip2b, Egfr, Rom1,
Adam10, Rgmb, Hlx, 1500002C15Rik, Slc25a23, Spred3, Pxylp1, 1810012K08Rik, Vdr, Disp1, Gabrg1, Phyhd1, Mvp, Bmp2k, Fbf1, Hoxd8, Gm5458, Cadps, Dlk2, Fut8, Dcaf7, Lbhd2, Csf1r, Qsox1, Litaf, Tbx1,
9430065F17Rik, Rab6b, Cd8a, Lgmn, Eeig2, Stox2, Unc45b, Dmrt2, Dscam, Col5a1, Snx21, Gramd1a, Stx7, Prok1, Itga11, Lrrc8c, Arsb, Galnt18, Msl1, Celf2, Cyb5r3, DBPHT1, Loxl4, Srebf2, Adgra2,
Mab21l1, Gm266, Gskip, Traf1, Smad1, Uap1l1, Chkb, Plcl2, Flrt3, Col12a1, Camk2a, Ppp1r13l, A930001C03Rik, Lamc2, Tle6, Rnf169, Slc2a4, Actg2, Igsf1, Serpinf1, Vldlr, Wipf1, Arpc1b, Arhgef16, Casp7,
Chst1, Siglecg, Gng11, Rgs16, N4bp2l1, Rab11fip3, Fras1, Stap2, Tnfaip8, Tubb3, Lingo1, Sh2d4a, Tmt1b, H2-Ab1, Nup62cl, Baiap2l2, Smpdl3a, Maf, Ppp3ca, Gm9949, Wnk4, Fam219a, Trpc3, Alcam, Tph2,
Stx11, Slc25a24, Insl6, Chpf2, Ptges, Runx2, Plekho1, Cttnbp2nl, Ccn1, Scml4, Klk1b22, BC029722, Sfxn4, Mob3a, 6430571L13Rik, 1110034N17Rik, Htr5b, C030027H14Rik, Dnajb2, Abca7, Ier3, 4930556J24Rik, Fyttd1, Rnf128, Cd47,
Arl8a, Gtpbp2, Barx1, Atp7b, Frat1, Csrp1, Ankk1, Rspo1, Cnnm4, Ctla2b, Klhdc1, 9530068E07Rik, Vasp, Flii, D4Ertd681e, Crispld2, Otx1, Sdc2, Krt8, S100a13, Uhmk1, Clu, Fth1, Lix1l, AY036118,
Nagk, Gzmm, Tmc7, Gmip, Cited1, St6galnac4, Vim, Cnppd1, 2510009E07Rik, Serf1, Csf1, Cxcl14, Pld2, Gaa, 1700024F20Rik, Pyy, Flot2, Gna12, Man1c1, Ggt7, Ephb4, Satb2, Tshz1, Gdap5, Lrp5,
Tbx15, Me1, Inf2, Cuedc1, Cgn, Cdc42ep1, Borcs6, Ccdc33, Dexi, Dok4, Acox1, Gpr171, Plaur, Cyfip2, Emx2, Hid1, Krt20, Rhox6, Bcl2l1, Wnt9a, Mbp, Hkdc1, Tamalin, Spata31d1d, Vps37c,
Dync1h1, Crlf1, Urgcp, Papss2, Coro1c, Dnmt3a, Dlx4, Fstl3, Cul4a, Sertad1, 9230112E08Rik, H2-T22, Dcun1d5, Ehd4, Phc2, Mxd4, Sh2b2, 4831426I19RIK, Klhdc8b, Hand2, Mapk11, Ano10, Fbrsl1, Anapc16, Comt,
Slc6a11, H2-Q5, Htr1d, Lbp, Prss23, Slc5a5, Gm32819, Hsd17b7, Mtcl2, Klhl18, D530037H12Rik, Irag1, Pimreg, Kazald1, Actc1, Myo18b, Map3k6, Mfrp, Lipg, AI646023, RP23-233B9.8, Slc8b1, Ptprb, Tdrkh, Tmsb4x,
Eea1, Trim62, Mcam, Hs3st3b1, Il11, 6230400D17Rik, Inppl1, Enpp5, Smad6, Abcc3, A630081D01Rik, Prkg1, Actn1, Perp, Cic, Tcta, Igfbp6, Hyou1, Apbb1, Zfp706, Egln1, Arhgap6, BC005764, Zc3h7a, Tex13b,
Notch3, Parp4, Hpx, Sipa1l2, Chst8, Efhd2, 4930528J11Rik, Stxbp4, Slc9d1, Smpd3, Sync, Aacs, Ahnak, Pxn, Tmem38a, Prr13, Rnf114, Plod3, Tmeff2, Zdhhc9, Snai1, Gamt, Rasl11a, Lmf1, Lgals2,
Spo11, Bmp2, Caskin2, Ttc39c, Sv2a, Phlpp1, Cavin3, Chpt1, St14, Nenf, Trabd, 4930555G01Rik, Gpr146, Vgll3, Tsc22d2, Ddah1, Rfx8, Emp3, Ppp1r26, Camk1, Fads2, Slc7a8, Efna1, Myh9, Wbp1l,
Adam9, Opn3, Kcna1, Inpp5j, Heatr6, Ptpn1, Fbxo2, Cep350, Hoxc11, Specc1, Numbl, Inka1, Dnaaf9, Cutal, Flrt1, Zfp9, Tdrd7, Tlcd3a, Jak2, Fam216a, Ocstamp, Prkar1b, Creb3l1, Prr33, Fndc5,
Zdhhc14, Lemd1, Naga, Lrrc8a, Znhit6, Sphk1, Adgrg2, 5830472F04Rik, Gpsm1, Iqsec1, Gpc1, Pik3r1, Klhdc2, Ager, Tgfb1i1, Arl2bp, Adamtsl4, Slc44a1, Spart, 2010308F09Rik, MCG_21548, Mims2, Nrg1, Fndc3b, Mvb12b,
Scrn3, Nrbp2, Per2, Rusc2, Pcdh19, Nnmt, Arf5, Stk25, Phactr4, Scube3, Trpv2, Slc3a1, Ssbp3, Etfdh, Dact1, Dusp2, Gprasp3, Eepd1, 4932435O22Rik, Pdzk1, Magee1, Col4a1, Bhmt2, Ptpn9, Hspa12b,
Ttc28, Wnk1, Nalf1, Snai2, Slc41a2, Commd3, Bcl2l2, Fosl2, Creb3l2, Lgals8, Creb3, Clip2, AB041803, Plscr3, Ulk2, Crabp2, Tmem80, Cpd, Mid2, Snx33, Cntln, Tmcc2, Fut4, Nacc2, Gdpd5,
Actg1, Cfap410, Bicd2, Arsi, 4930599N23Rik, Endou, Kcne3, Add1, Slc18a2, B430105G09Rik, C730034F03Rik, Mmp9, Baiap2l1, Dmrta2, 2700033N17Rik, Erg, Pou6f1, Rhoj, Parp3, Capn2, 4930432B10Rik, Tns2, Nol3, Arc, B630019K06Rik, AI464131,
Lgr5, Otop2, Apoc2, Ppp2r2b, Srgn, Hhat, Mrtfa, Ccna1, Tlnrd1, Nuak2, Il10ra, Cgrrf1, Chpf, Ptpre, Moxd1, Hs3st6, Lrrc8e, 4833438C02Rik, Foxg1, Trio, Sorbs1, S1pr5, Mm2pr, Akt1, E030047P09Rik,
Kcnh1, Slc16a5, Cotl1, Lpin2, Lmo2, Dag1, Glipr1, Selenok, Foxc2, Acsl6, Slc35g2, Cnfn, Ticam1, Slco2a1, C1qtnf12, Pkib, Arhgef2, Plau, Pitpnm1, Airn, Adh6a, Cdh2, Enpp4, Galnt10, Sgpl1,
Timp3, Tuba1a, Itga7, Ccn4, Tsc22d4, 1700046C09Rik, Elavl1, Abca4, Matn2, Cyp2d22, H2-Q1, Slc22a13b, 5830409B07Rik, Nags, Hspa1a, Hivep2, Nek8, Notch1, Hdac11, Ubn1, 5830411K21RIK, Kcna6, Plekhg1, Add2, AU015836,
Glis2, B4galt5, Hmox1, Tcaf1, Aebp1, Clic4, Aph1b, Tnfaip1, Slc49a3, Vmn1r208, 6030438J01, Dusp14, Wbp2, Baz1a, Xkr6, Gm16412, Hoga1, Mafb, Ddah2, Myh7, Inha, Lgals7, Arhgap21, Csmd2, AV249152,
Igtp, Dio3, Krt18, Zbtb44, Cxcl16, Lrrk1, Kcnab3, Qpct, Mamdc2, Padi1, Cul9, Dusp3, Cd83, Bcl6, Ypel2, Col4a2, Tsc22d3, Cd59a, Atat1, Sparc, Meltf, Atp6v1g1, C77905, Meig1, Kidins220,
Evl, Acss2, Rac1, Gdi1, Atp6v0e2, Chsy3, Nisch, Micu2, Dbn1, Sgsm1, D830014E11Rik, Gata2, Aig1, H6pd, Psma1, Ccr7, Stac2, Foxd4, Cyp26a1, 9030613N10Rik, Gm15417, Prrg3, Slc6a13, Ccl20, Sh3bp5,
Ndfip2, Exph5, Flrt2, Spata1, Gadd45g, Igf1r, Slco2b1, Adgrf5, Ldlrad4, Nphp4, Slc6a12, Afap1l1, Nipal1, Zbtb7c, Mbd5, Chst14, Dram1, 5730424H11Rik, Slc37a2, Tpcn1, Mlkl, Hes1, Efr3b, Sh2d5, Casp6,
Casz1, Ift25, Cpe, Zfpm2, Msx2, Niban1, Efnb1, Uhrf2, Adamts12, Fgd6, Sdcbp, Micall2, Slc9a7, Klhl26, Akt3, Pcp4l1, Il4ra, Syne2, Zfp520-ps, Six1, Qprt, Insyn1, Nt5m, Cd82, Rrbp1,
Calu, Bhlhe41, Cdcp1, Tuba8, Epb41l3, Anapc2, C1ql1, Pdlim3, Tff3, Fgf14, Arhgap28, 9330159N05Rik, S100a10, Aldh1b1, BC049715, Klf7, Psd, Vamp2, Srf, Igfbp4, Psmb11, Tph1, Cd46, Cyth3, Cdc42bpb,
Tbc1d1, Lmna, Tlm, Prickle2, Tex12, Des, Tmem63c, Trnp1, Gnaq, Srrm4, Dnai7, Celsr1, Tmem108, Zfp358, Shroom3, Wfikkn1, Chrna4, Dusp6, Six3, St3gal2, Pik3r6, Myo1d, Ptgr3, Pitpna, Hmgcr,
Slc41a3, Kif3c, 4933413J09Rik, Fbn2, Cd40, Kcnmb4, Crisp4, Wnt7a, Grina, Rprml, Anxa1, Ormdl3, Rbm20, Cited4, Dmrta1, Arhgef10, Lrrn3, Hes6, Ccl2, Tmem37, Kank4, Ube2h, Tgfb3, Sost, Col5a2,
Ctif, Foxa3, Reep5, Itpripl2, Larp6, Adora2a, G6pc3, Tmem184b, AI132487, Ppara, Cebpd, Faf2, Atp2b2, Fbxo11, EG619965, Hoxa1, Aloxe3, Sbsn, Tmem88, Trip6, Nrip3, Hspb2, Ralb, Kcnj14, Ahnak2,
Shisa4, Sh3rf1, Midn, Dnpep, Prr15, Vash1, 4833445I07Rik, Iffo2, Gse1, Txnrd2, Adcyap1r1, Meak7, Kctd19, Epb41, Gypc, Vav2, App, Neurl1a, Artn, Clic6, Fabp3, Crb2, Tnfrsf1a, Jam3, 5031434O11Rik,
Clec4a3, Ttpal, Efna2, Fbxl20, Wwc2, Chst13, 1500009L16Rik, Pde9a, Clic1, Plekhg2, Tes, Or4c58, Rrad, Tead1, Padi2, H2-Q7, Gcgr, Shroom1, Bdkrb2, Itih5, Phlda3, Pdlim2, Mdga1, 5031439G07Rik, Ankrd44
